dilated cardiomyopathy
Mus musculus, Rat Genome Database disease ontology annotations

An intrinsic cardiomyopathy that is characterized by an an enlarged heart and damage to the myocardium causing the heart to pump blood inefficiently.

Identifier: DOID:12930
Synonyms: congestive cardiomyopathies; congestive cardiomyopathy; dilated cardiomyopathies; LEFT VENTRICULAR DILATATION
Parent terms: is a intrinsic cardiomyopathy; is a Cardiomegaly
Child terms with annotated genes: dilated cardiomyopathy 3C (1); catecholaminergic polymorphic ventricular tachycardia 1 (10); dilated cardiomyopathy 2H (1); dilated cardiomyopathy 1OO (1); dilated cardiomyopathy 2I (1); dilated cardiomyopathy 2J (1); dilated cardiomyopathy 2K (1); dilated cardiomyopathy 2L (1); autosomal recessive dilated cardiomyopathy 2M (1); dilated cardiomyopathy 2C (1); dilated cardiomyopathy 2D (1); dilated cardiomyopathy 2E (1); dilated cardiomyopathy 2F (1); dilated cardiomyopathy 2G (1); Carvajal syndrome (2); 3-methylglutaconic aciduria type 5 (1); hypertrophic cardiomyopathy 25 (3); dilated cardiomyopathy 1C (1); dilated cardiomyopathy 1CC (1); dilated cardiomyopathy 1A (27); dilated cardiomyopathy 1D (3); dilated cardiomyopathy 1V (1); dilated cardiomyopathy 1AA (1); dilated cardiomyopathy 1H (9); dilated cardiomyopathy 1G (2); dilated cardiomyopathy 1I (2); dilated cardiomyopathy 1NN (2); dilated cardiomyopathy 1E (1); dilated cardiomyopathy 1Z (1); dilated cardiomyopathy 1GG (1); dilated cardiomyopathy 1L (1); dilated cardiomyopathy 1JJ (1); dilated cardiomyopathy 1P (1); dilated cardiomyopathy 1J (1); dilated cardiomyopathy 2B (1); dilated cardiomyopathy 1B (14); dilated cardiomyopathy 1X (1); dilated cardiomyopathy 1KK (2); dilated cardiomyopathy 1W (1); dilated cardiomyopathy 1DD (1); dilated cardiomyopathy 1HH (1); dilated cardiomyopathy 1M (1); dilated cardiomyopathy 1II (1); dilated cardiomyopathy 1O (1); dilated cardiomyopathy 1T (1); dilated cardiomyopathy 1EE (1); dilated cardiomyopathy 1S (10); dilated cardiomyopathy 1U (2); dilated cardiomyopathy 1R (1); dilated cardiomyopathy 1Y (2); dilated cardiomyopathy 1BB (2); dilated cardiomyopathy 1FF (1); dilated cardiomyopathy 2A (1); dilated cardiomyopathy 3B (2); dilated cardiomyopathy-hypergonadotropic hypogonadism syndrome (1); Dilated Cardiomyopathy with Left Ventricular Noncompaction (33); LONG-OLSEN-DISTELMAIER SYNDROME (1); Cardiac conduction disease with or without cardiomyoopathy (3); dilated cardiomyopathy 2N (1); dilated cardiomyopathy 10Q (1)
Evidence codes: EXP inferred from experiment; IAGP association of genotype and phenotype; IDA direct assay; IEP expression pattern; IGI genetic interaction; IMP mutant phenotype; ISO sequence orthology

Genes annotated directly (292):
- 3425401B19Rik: IAGP from MouseDO; ISO from ClinVar PMID:25741868
- Abcc9: ISO from ClinVar PMID:12166651; ISO from ClinVar PMID:17576681 | susceptibility, ISO PMID:15034580
- Abra: ISO from CTD PMID:16243910
- Acad9: ISO from ClinVar PMID:25741868
- Acta1 (actin alpha 1, skeletal muscle): ISO from ClinVar PMID:25741868
- Actc1: ISO from CTD; ISO from ClinVar PMID:10966831 | susceptibility, ISO PMID:9563954
- Actn2: ISO from ClinVar PMID:14567970
- Adrb1: ISO PMID:18287209; ISO from CTD PMID:9554809
- Adrb2 (adrenergic receptor, beta 2): ISO from CTD PMID:11986409; ISO PMID:18287209
- Adss1: ISO from ClinVar PMID:25741868
- Agl: ISO from ClinVar PMID:25741868
- Agt: treatment, ISO PMID:22120037
- Agtr1a: ISO PMID:20886512 | treatment, ISO PMID:22120037
- Agtr2: ISO PMID:22120037; ISO PMID:9815151
- AI597479: ISO from ClinVar PMID:16199547
- Akap9: ISO from ClinVar PMID:23861362
- Alms1 (ALMS1, centrosome and basal body associated): ISO from CTD PMID:22447358; ISO from ClinVar PMID:25741868
- Alpk3: ISO from ClinVar PMID:25741868
- Ank2: ISO from ClinVar PMID:25741868
- Ankrd1: ISO from ClinVar PMID:16199547; ISO PMID:19525294
- Apoe (apolipoprotein E): susceptibility, ISO PMID:16714771
- Atm: ISO from CTD PMID:24358288
- Axin2: ISO from CTD PMID:29394407; ISO PMID:33092439
- Bag3: ISO from ClinVar PMID:17576681; ISO from ClinVar PMID:21353195
- Bax: ISO PMID:26004897 | treatment, ISO PMID:23980359
- Bcl2: ISO PMID:26004897
- Bcl2l1: ISO PMID:26004897
- Cacnb2: ISO from ClinVar PMID:25741868
- Cacnb4: susceptibility, ISO PMID:29495422
- Cacng8: ISO PMID:26710323
- Calm1: ISO from ClinVar PMID:25741868
- Calr3: ISO from ClinVar PMID:25741868
- Camk2d: ISO from ClinVar PMID:25741868
- Cap2: IAGP from MouseDO; ISO from ClinVar
- Casp3: ISO PMID:26004897
- Casp8: ISO PMID:26004897
- Casp9: ISO PMID:26004897
- Casz1: ISO from ClinVar PMID:25741868
- Cat: ISO PMID:10652196
- Ccdc110: ISO from ClinVar PMID:28492532
- Cd27: ISO from CTD PMID:12031769
- Cd36: ISO from CTD PMID:10981864
- Cd40 (CD40 antigen): ISO PMID:9495297
- Cd70: ISO from CTD PMID:12031769
- Cdh2: ISO from ClinVar PMID:25741868
- Cdk8: susceptibility, ISO PMID:34815954
- Cep85l: ISO from ClinVar PMID:12610310
- Cfap97: ISO from ClinVar PMID:28492532
- Chrm2: ISO from ClinVar PMID:23408450; ISO from ClinVar PMID:28492532
- Col16a1: ISO PMID:27936202
- Col1a2: ISO PMID:27936202
- Col23a1: ISO PMID:27936202
- Col3a1: ISO from ClinVar PMID:22492385; ISO PMID:27936202
- Col4a5: ISO from ClinVar PMID:17576681; ISO PMID:27936202
- Col8a1: ISO PMID:27936202
- Col9a1: ISO PMID:27936202
- Comt: ISO from ClinVar PMID:28492532
- Creb1: IMP PMID:9616213
- Cryab: ISO from ClinVar PMID:19597569
- Cs: ISO PMID:10354207; ISO PMID:8252591
- Csf3: ISO from CTD PMID:17334414
- Csrnp1: ISO from CTD PMID:16243910
- Csrp3: IMP PMID:9637704; ISO from ClinVar PMID:12507422; ISO PMID:12507422; 1 more
- Ctf1: ISO from ClinVar PMID:11058912; ISO PMID:11058912; ISO from ClinVar PMID:24033266
- Ctnna3: ISO from ClinVar PMID:28492532
- Ctnnb1: IMP PMID:20376467; ISO from CTD PMID:29394407
- Cxcl1: ISO PMID:20868517
- Cxcr3: ISO PMID:15322218
- Cyp1a1: ISO PMID:26893848
- Cyp2c38: ISO PMID:26893848
- Des: IMP PMID:10591032; ISO from ClinVar PMID:10430757; ISO from ClinVar PMID:10717012; 2 more
- Dgkd: ISO from ClinVar PMID:25741868
- Dmd: ISO from CTD PMID:11496434; ISO from ClinVar PMID:12359139; ISO PMID:12359139; 3 more | severity, ISO PMID:20373002
- Dnaaf3: ISO from ClinVar PMID:22876777
- Dolk: ISO from ClinVar PMID:25741868
- Dot1l: ISO from ClinVar PMID:37827158
- Dsc2: ISO from ClinVar PMID:16199547; ISO from ClinVar PMID:20400443; ISO from ClinVar PMID:24033266; 1 more
- Dsg2 (desmoglein 2): IMP PMID:21455723; ISO from ClinVar PMID:17105751; ISO PMID:18678517; 2 more
- Dsp: ISO from ClinVar PMID:10594734; ISO PMID:11063735
- Dtna: ISO from ClinVar PMID:24033266
- Dyrk1a: severity, ISO PMID:27056896
- Dysf: ISO from ClinVar PMID:11468312
- Ece1: ISO PMID:11145756
- Edn1: severity, ISO PMID:10026353
- Egfr: ISO from CTD PMID:18599591; ISO PMID:22646904
- Egln1: IMP PMID:18096761
- Elac2: ISO from ClinVar PMID:25741868
- Emd: ISO PMID:24997722; ISO from ClinVar PMID:25741868
- Erbb2: IAGP from MouseDO; IAGP PMID:12072561
- Eya4: ISO from ClinVar PMID:10769282; ISO PMID:15735644
- Fads2 (fatty acid desaturase 2): treatment, ISO PMID:24284026
- Fas: ISO PMID:16761189; ISO from CTD PMID:17943461
- Fasl: ISO from CTD PMID:17943461
- Fasn: ISO from CTD PMID:26670611
- Fbn1: ISO from ClinVar PMID:16199547; ISO from ClinVar PMID:25741868
- Fhl2: ISO from ClinVar PMID:16199547; ISO from ClinVar PMID:17416352; ISO from ClinVar PMID:25741868
- Fhod3: ISO from ClinVar PMID:25741868
- Fkrp (fukutin related protein): ISO from ClinVar PMID:11741828; ISO PMID:15833432
- Fktn: ISO from ClinVar PMID:17597323; ISO from ClinVar PMID:25741868
- Flnc: ISO from ClinVar PMID:11977176; ISO from ClinVar PMID:15929027
- Gaa: ISO from ClinVar PMID:11071489
- Gata4: ISO from ClinVar PMID:25741868
- Gata5: ISO PMID:25543888
- Gata6: ISO from ClinVar PMID:25741868
- Gch1: ISO PMID:15698596
- Gdf1 (growth differentiation factor 1): ISO PMID:24275554
- Gja1 (gap junction protein, alpha 1): ISO PMID:12619876; ISO PMID:26708424
- Gjd2os: ISO from ClinVar PMID:10966831
- Gnao1: ISO from ClinVar PMID:23993195
- Gnaq: IAGP from MouseDO; IDA PMID:9811897
- Gnb1l: ISO from ClinVar PMID:28492532
- Gpd1l: ISO from ClinVar PMID:28492532
- Gpx1 (glutathione peroxidase 1): ISO from CTD PMID:18940188 | susceptibility, ISO PMID:18940188
- Gsk3a: ISO from ClinVar PMID:28701297
- Gsk3b: ISO from ClinVar PMID:25741868
- H19: ameliorates, ISO PMID:28430627
- H2-Ab1: ISO PMID:9220309
- Hcn4: ISO from ClinVar PMID:25741868
- Hdac6: ISO from CTD PMID:35764897
- Hfe: susceptibility, ISO PMID:11040018
- Hnrnph2: ISO from ClinVar PMID:20308327; ISO from ClinVar PMID:25741868
- Hopx: ISO PMID:12920479
- Hp: ISO PMID:16360363
- Igf1: ISO PMID:11934830
- Il10: ISO PMID:19242323
- Il13ra2: ISO PMID:18362439
- Ilk: IAGP from MouseDO; ISO from ClinVar
- Irf4: ISO PMID:23589561
- Irx5: ISO PMID:16753336
- Isl1: ISO PMID:30536204
- Itgb1: ISO from CTD PMID:11884376
- Itgb1bp2: IDA PMID:12496958
- Jph2: IEP PMID:15541368; ISO from ClinVar PMID:25741868
- Jup: ISO from ClinVar PMID:20031617; ISO from ClinVar PMID:21859740
- Kras: IDA PMID:15864294
- Lama2: ISO from ClinVar PMID:25741868
- Lama4: ISO from ClinVar PMID:23861362
- Lamp2 (lysosomal-associated membrane protein 2): ISO from ClinVar PMID:17576681; ISO from ClinVar PMID:21415759
- Lck: IDA PMID:17711737
- Ldb3: ISO PMID:14660611; ISO from ClinVar PMID:14662268; ISO from ClinVar PMID:15668942; 1 more
- Lef1: IMP PMID:16738313
- Lepr: susceptibility, ISO PMID:19337797
- Lmna: IAGP PMID:17446932; IAGP PMID:18182166; ISO from ClinVar PMID:10080180; 32 more | severity, ISO PMID:12628721
- Lonp1: ISO from ClinVar PMID:25741868
- Lpl (lipoprotein lipase): ISO from ClinVar PMID:28492532
- Lrrc10: IAGP from MouseDO; ISO from ClinVar PMID:28032242; ISO from ClinVar PMID:28166811; 1 more
- Ltbp2: treatment, ISO PMID:31512380
- Lztr1: ISO from ClinVar PMID:17576681
- Map2k5: IAGP PMID:11387209
- Map3k7 (mitogen-activated protein kinase kinase kinase 7): ISO PMID:27249171
- Mas1: treatment, ISO PMID:22120037
- Med1: IAGP from MouseDO; IMP PMID:27548259
- Mef2a: ISO PMID:16469744
- Mef2c: IMP PMID:16469744
- Mfn1: IMP PMID:22052916
- Mfn2: IMP PMID:22052916
- Mib1: ISO from ClinVar PMID:25741868
- Mipep: ISO from ClinVar PMID:25741868
- Mir675: ameliorates, ISO PMID:28430627
- Mmp13: IDA PMID:16037568
- Mmp14: IDA PMID:16037568
- Mmp1a (matrix metallopeptidase 1a (interstitial collagenase)): ISO PMID:12167381 | severity, ISO PMID:17178334
- Mmp1b: ISO PMID:12167381 | severity, ISO PMID:17178334
- Mmp2: IDA PMID:16037568
- Mras: ISO from ClinVar PMID:25741868
- Msh2: ISO from ClinVar PMID:25186627
- mt-Nd4: ISO from ClinVar PMID:24088041
- mt-Nd4l: ISO from ClinVar PMID:24088041
- mt-Tg: ISO from ClinVar PMID:24088041
- mt-Ti (tRNA isoleucine, mitochondrial): ISO from ClinVar PMID:12621050; ISO from ClinVar PMID:31965079
- mt-Tl2: ISO from ClinVar PMID:24088041
- mt-Ts2: ISO from ClinVar PMID:24088041
- Mtpn: ISO PMID:8508536
- Mutyh: ISO from ClinVar PMID:15236166
- Mybpc3: ISO from ClinVar PMID:11499718; ISO from ClinVar PMID:12788380
- Myh6: IAGP from MouseDO; ISO from CTD PMID:15998695; ISO from ClinVar PMID:15998695
- Myh7: ISO from ClinVar PMID:10662815; ISO from CTD PMID:11986409; ISO from ClinVar PMID:15769782; 1 more | onset, ISO PMID:11106718
- Myl2: ISO from ClinVar PMID:18533079; ISO from ClinVar PMID:24033266
- Mylk3: ISO from ClinVar PMID:25741868
- Myocd: IAGP from MouseDO; ISO PMID:12920479
- Mypn: ISO from ClinVar PMID:18006477; ISO from ClinVar PMID:22286171
- Ncaph2 (non-SMC condensin II complex, subunit H2): ISO from ClinVar PMID:10545952
- Nebl: ISO from ClinVar PMID:11140941; ISO from ClinVar PMID:16199547 | susceptibility, ISO PMID:11140941
- Nedd4l: ISO from ClinVar PMID:28701297
- Nexn: ISO from ClinVar PMID:19881492
- Nf1: ISO from ClinVar PMID:10712197
- Nfatc4: ISO PMID:12939651
- Nkx2-5: ISO from ClinVar PMID:25741868; ISO from CTD PMID:28973413
- Nos2 (nitric oxide synthase 2, inducible): ISO PMID:15698596 | severity, ISO PMID:12123766
- Nppa: ISO from CTD PMID:11986409; ISO PMID:24275554
- Nppb: ISO from CTD PMID:16762803; ISO PMID:18068619 | ameliorates, ISO PMID:24275554
- Nr3c2: ISO from CTD PMID:21321305
- Nrap: ISO from ClinVar PMID:25741868
- Obscn: ISO PMID:15345656
- Pagr1a: ISO from ClinVar PMID:28492532
- Pdcd1 (programmed cell death 1): IAGP from MouseDO; IMP PMID:14595408
- Pde9a: ISO PMID:25799991
- Pdlim3: ISO from ClinVar PMID:16199547; ISO from ClinVar PMID:24033266
- Pgf: IMP PMID:21900081
- Pkp2: ISO from ClinVar PMID:20400443; ISO from ClinVar PMID:23396983
- Plekhm2: ISO from ClinVar PMID:17576681
- Pln: ISO from ClinVar PMID:12610310
- Pole: ISO from ClinVar PMID:26467025
- Ppargc1a: treatment, ISO PMID:19242323
- Ppp1ca: IMP PMID:12024026
- Ppp1r13l: ISO from ClinVar PMID:25741868
- Ppp3r1: IAGP from MouseDO; ISO PMID:15012912
- Prdm16: ISO from ClinVar PMID:23768516; ISO from ClinVar PMID:25741868
- Prkag2 (protein kinase, AMP-activated, gamma 2 non-catalytic subunit): ISO from ClinVar PMID:25741868
- Prkca: ISO PMID:9918525
- Prkcb: ISO PMID:9918525
- Psen1: ISO from CTD PMID:17186461
- Psen2: ISO from ClinVar; ISO from CTD PMID:17186461; ISO from ClinVar PMID:20458010
- Ptpn11: IAGP from MouseDO; IMP PMID:18316486; ISO from ClinVar PMID:18759865
- Ptpn14: ISO from ClinVar PMID:32641753
- Rac1: ISO from CTD PMID:16155095
- Raf1: ISO from CTD PMID:24777450; ISO from ClinVar PMID:24777450
- Ranbp1: ISO PMID:25341891
- Rbfox1 (RNA binding protein, fox-1 homolog (C. elegans) 1): ISO PMID:28949795
- Rbfox2: IMP PMID:25753418
- Rbm20: ISO from ClinVar PMID:18585512; ISO from ClinVar PMID:19712804; ISO PMID:22466703 | severity, ISO PMID:19712804
- Rbp4: onset, ISO PMID:19926600
- Rbpj: ISO PMID:10600520
- Renbp: ISO from CTD PMID:12612874
- Rpl3l: ISO from ClinVar PMID:25741868
- Rps6kb1: ISO PMID:16043946
- Ryr2: ISO from ClinVar PMID:17576681; ISO from ClinVar PMID:23861362
- S100b: ISO PMID:18068619
- Sbds: ISO from ClinVar PMID:12496757
- Scn4b: ISO from ClinVar PMID:25741868
- Scn5a: ISO from ClinVar PMID:10807545; ISO from ClinVar PMID:10966831; ISO from ClinVar PMID:11804990
- Sco2: ISO from ClinVar PMID:20159436
- Sdha: ISO from CTD; ISO from ClinVar PMID:10976639
- Sgcb: ISO from ClinVar PMID:12566530; ISO from ClinVar PMID:25741868
- Sgcd: ISO from ClinVar PMID:23861362; ISO from ClinVar PMID:25741868
- Shbg: ISO from CTD PMID:25996886
- Sik1: ISO from CTD PMID:16243910
- Sin3a: ISO from ClinVar PMID:25741868
- Slc22a5: ISO from ClinVar PMID:20074989; ISO from CTD PMID:21641380; ISO from ClinVar PMID:25741868
- Slc25a4: ISO from ClinVar PMID:28492532
- Slc5a6: ISO from ClinVar PMID:25741868
- Slc8a1: IEP PMID:23436819
- Snta1: ISO from ClinVar PMID:23861362
- Sod2: IAGP from MouseDO; IDA PMID:11677043; ISO PMID:10425186; 1 more
- Sos1: ISO from ClinVar PMID:21340158; ISO from ClinVar PMID:25741868
- Sp4: ISO PMID:15972724
- Srf: IAGP from MouseDO; IDA PMID:16260633
- Tab2: IGI PMID:34990405; IMP PMID:34990405; ISO from ClinVar PMID:25741868
- Taf1a: ISO from ClinVar PMID:25741868
- Tafazzin: ISO from ClinVar PMID:11896212; ISO PMID:11896212
- Tbc1d10b: ISO from ClinVar PMID:28492532
- Tbx19: ISO from ClinVar PMID:25741868
- Tbx20: IAGP from MouseDO; ISO from ClinVar PMID:17576681
- Tbx21: ISO PMID:29564567
- Tbx5: ISO from ClinVar PMID:16183809
- Tbx6: ISO from ClinVar PMID:28492532
- Tcap: ISO from ClinVar PMID:10655062
- Tcf7l2: ISO from CTD PMID:29394407
- Tfap2a: ISO PMID:14752511
- Tgfb3: ISO from ClinVar PMID:25741868
- Tkfc: ISO from ClinVar PMID:25741868
- Tmem43: ISO from ClinVar PMID:16783378; ISO from ClinVar PMID:25741868
- Tmpo: ISO from CTD PMID:16247757; ISO from ClinVar PMID:23861362
- Tnf: IAGP from MouseDO; ISO PMID:14984724
- Tnfrsf4: ISO from CTD PMID:12031769
- Tnfrsf8: ISO from CTD PMID:12031769
- Tnfrsf9: ISO from CTD PMID:12031769
- Tnfsf4: ISO from CTD PMID:12031769
- Tnfsf8: ISO from CTD PMID:12031769
- Tnfsf9: ISO from CTD PMID:12031769
- Tnnc1: ISO from ClinVar PMID:25741868
- Tnni3: ISO from ClinVar PMID:10098965; ISO from ClinVar PMID:10806205; ISO from ClinVar PMID:11735257; 2 more
- Tnni3k: ISO from ClinVar PMID:25741868
- Tnnt1: ISO from ClinVar PMID:18414213
- Tnnt2: ISO from ClinVar PMID:10085122; ISO from ClinVar PMID:10777366; ISO from ClinVar PMID:11684629; 2 more
- Tpm1: ISO from ClinVar PMID:07729014; ISO from ClinVar PMID:10400910; ISO from ClinVar PMID:11106625
- Trdn: ISO from ClinVar PMID:10497235; ISO PMID:17400717
- Trp53 (transformation related protein 53): ISO PMID:26004897
- Trpa1 (transient receptor potential cation channel, subfamily A, member 1): severity, ISO PMID:37219522
- Trpm4: ISO from ClinVar PMID:25741868
- Ttn: ISO from ClinVar PMID:10051295; ISO from CTD PMID:11846417; ISO from ClinVar PMID:12145747; 2 more
- Tubb5: EXP from CTD PMID:16155095
- Txn1: ISO PMID:12870673
- Txnrd2: ISO from ClinVar PMID:16199547
- Ube2i: ISO PMID:23360823
- Ucn: ISO PMID:11087261; ISO PMID:14577573
- Ucp1: ISO from CTD PMID:26670611
- Vcl: ISO from ClinVar PMID:11815424; ISO PMID:16236538; ISO from ClinVar PMID:16949038
- Wdr12: ISO from CTD PMID:25915632
- Zbtb17: ISO from ClinVar PMID:25741868
- Zfp764 (zinc finger protein 764): ISO from ClinVar PMID:28492532
- Zfpm2: IEP PMID:18658259; IMP PMID:25196150

Genes annotated directly: IAGP from MouseDO (27):
Nr2f2, Cenpf, Phc1, Rbm24, Mrgprd, Mdm4, Esrrb, Snai1, Rab1a, Yme1l1, Ncoa6, Dnm1l, Rtf1, Dicer1, Lmod2, Rxra, Ptger4, Ppp3ca, Pdlim5, Dag1, Mtif3, Cox7a1, Timp3, Sdhaf4, Tmod1,
Ctsl, Prox1

Genes annotated directly: ISO from ClinVar (12):
- Stk38 (serine/threonine kinase 38)
- Tcf12 (transcription factor 12)
- Cog4 (component of oligomeric golgi complex 4)
- Klf5 (Kruppel-like transcription factor 5)
- Taf10 (TATA-box binding protein associated factor 10)
- Kcne2 (potassium voltage-gated channel, Isk-related subfamily, gene 2)
- Ints1 (integrator complex subunit 1)
- Scn2b (sodium channel, voltage-gated, type II, beta)
- Kmt2a (lysine (K)-specific methyltransferase 2A)
- Ctcf (CCCTC-binding factor)
- Sema3e (sema domain, immunoglobulin domain (Ig), short basic domain, secreted, (semaphorin) 3E)
- Cacna1c (calcium channel, voltage-dependent, L type, alpha 1C subunit)

Shown not to apply (4):
- Ace (angiotensin I converting enzyme): no association, ISO PMID:9270088
- Agt : no association, ISO PMID:9270088
- Itpr1 (inositol 1,4,5-trisphosphate receptor 1): no association, ISO PMID:8567977
- Ldb3 : no association, ISO PMID:26419279

Further genes annotated to more specific terms (32):
- Cbl (Cbl proto-oncogene)
- Stat3 (signal transducer and activator of transcription 3)
- Rapgef5 (Rap guanine nucleotide exchange factor (GEF) 5)
- Asic2 (acid-sensing ion channel 2)
- Cyp11b2 (cytochrome P450, family 11, subfamily b, polypeptide 2)
- Dnajc19 (DnaJ heat shock protein family (Hsp40) member C19)
- Aifm1 (apoptosis-inducing factor, mitochondrion-associated 1)
- Flii (flightless I actin binding protein)
- H2-Aa (histocompatibility 2, class II antigen A, alpha)
- Ppcs (phosphopantothenoylcysteine synthetase)
- Cyp11b1 (cytochrome P450, family 11, subfamily b, polypeptide 1)
- Myl3 (myosin, light polypeptide 3)
- Colgalt1 (collagen beta(1-O)galactosyltransferase 1)
- Casq2 (calsequestrin 2)
- Bag5 (BCL2-associated athanogene 5)
- Get3 (guided entry of tail-anchored proteins factor 3, ATPase)
- Trpc5 (transient receptor potential cation channel, subfamily C, member 5)
- Nfatc2 (nuclear factor of activated T cells, cytoplasmic, calcineurin dependent 2)
- Med12 (mediator complex subunit 12)
- Snrnp48 (small nuclear ribonucleoprotein 48 (U11/U12))
- Unc45b (unc-45 myosin chaperone B)
- Vezf1 (vascular endothelial zinc finger 1)
- Popdc2 (popeye domain containing 2)
- Adrb3 (adrenergic receptor, beta 3)
- Rragc (Ras-related GTP binding C)
- Myh7b (myosin, heavy chain 7B, cardiac muscle, beta)
- Gjb3 (gap junction protein, beta 3)
- Syne1 (spectrin repeat containing, nuclear envelope 1)
- Gatad1 (GATA zinc finger domain containing 1)
- Tsc2 (TSC complex subunit 2)
- Mylk2 (myosin, light polypeptide kinase 2, skeletal muscle)
- Myzap (myocardial zonula adherens protein)
